Phenotype: abolished tRNA guanosine 2'-O-methylation
Species: Schizosaccharomyces pombe
Database: PomBase single-locus phenotype annotations
Description: A cellular process phenotype observed in the vegetative growth phase of the life cycle in which the posttranscriptional methylation of a guanosine residue in a tRNA molecule to form 2'-O-methylguanosine does not occur.
Identifier: FYPO:0007022
Synonyms: abolished tRNA 2'-O-methylguanosine formation; abolished tRNA Gm formation; abolished tRNA guanosine 2'-O-methylation during vegetative growth; tRNA guanosine 2'-O-methylation abolished
Parent terms: is a abnormal tRNA methylation

Genes whose perturbation gives this phenotype (1):
- trm7 (tRNA 2'-O-ribose methyltransferase): trm7+ (wild_type, Knockdown, cell growth assay) PMID:25404562
